# Enlarged Cranium MP:0000439

Organism: Mus musculus
Source: Enrichr library MGI Mammalian Phenotype Level 4 2024
Set type: genes associated with a phenotype
Resource: http://www.informatics.jax.org/

Genes (13):
Rsph9, Ccn3, Plcb1, Amer1, Stra6, Dnah5, Gli3, Hydin, Fbn1, Gldc, Col18a1, Jam3, L1cam
